Organism: Schizosaccharomyces pombe
Source: PomBase single-locus phenotype annotations

Genes whose perturbation gives this phenotype (21):
- tor2 (TORC1 serine/threonine protein kinase Tor2): tor2-13 (amino_acid_mutation, Not assayed or wild type, microscopy) PMID:17121544; tor2-ts6 (amino_acid_mutation, Not assayed or wild type, microscopy) PMID:29330317
- ste7 (meiosis specific arrestin family membrane adaptor Ste7): sms1-22A (amino_acid_mutation, Not assayed or wild type, microscopy) PMID:41844616
- sla1 (La-motif domain-containing protein): sla1+ (wild_type, Overexpression, microscopy) PMID:29330317
- cts1 (CTP synthase Cts1): cts1-hmt6 (unknown, Not assayed or wild type, microscopy) PMID:29330317
- gtr1 (Gtr1/RagA G protein Gtr1): gtr1-Q61L (amino_acid_mutation, Overexpression, microscopy) PMID:29330317; gtr1delta (deletion, cell growth assay) PMID:22344254
- res2 (MBF transcription factor complex subunit Res2): res2delta (deletion, microscopy) PMID:7909513
- res1 (MBF transcription factor complex subunit Res1): res1delta (deletion, microscopy) PMID:7909513
- prs1 (proline--tRNA (Pro) ligase Prs1): prs1-hmt2 (unknown, Not assayed or wild type, microscopy) PMID:29330317
- pcm1 (mRNA 5'-cap (guanine-N7-)-methyltransferase Pcm1): pcm1-hmt7 (unknown, Not assayed or wild type, microscopy) PMID:29330317
- nrd1 (RNA-binding protein Nrd1): nrd1delta (deletion, microscopy) PMID:9671458
- SPOM_SPNCRNA.1669 (ncRNA): SPNCRNA.1669delta (deletion, microscopy) PMID:36259651
- nrs1 (asparagine--tRNA (Asn) ligase Nrs1): nrs1-hmt1 (unknown, Not assayed or wild type, microscopy) PMID:29330317
- trs1 (threonine--tRNA (Thr) ligase Trs1): ths1-hmt (unknown, Not assayed or wild type, microscopy) PMID:29330317
- rad24 (14-3-3 protein Rad24): rad24-E185K (amino_acid_mutation, Not assayed or wild type, microscopy) PMID:37788281
- rpc34 (DNA-directed RNA polymerase III complex subunit Rpc34): rpc34-hmt4 (unknown, Not assayed or wild type, microscopy) PMID:29330317
- cig2 (G1/S-specific B-type cyclin Cig2): cig2delta (deletion, microscopy) PMID:7909513
- cwf14 (regulator Swf14): cwf14-1 (disruption, Not assayed or wild type, cell growth assay) PMID:41227381
- tad3 (tRNA-specific adenosine deaminase subunit Tad3): tad3-hmt3 (unknown, Not assayed or wild type, microscopy) PMID:29330317
- lrs1 (leucine--tRNA (Leu) ligase Lrs1): lrs1-hmt (unknown, Not assayed or wild type, microscopy) PMID:29330317
- sfc4 (transcription factor TFIIIC subunit Sfc4): sfc4-hmt5 (unknown, Not assayed or wild type, microscopy) PMID:29330317
- gtr2 (RagC/D GTPase Gtr2): gtr2delta (deletion, cell growth assay) PMID:22344254

Phenotype: mating without nitrogen starvation
A cellular process phenotype in which conjugation takes place in cells that are not subject to nitrogen starvation.
Identifier: FYPO:0003031
Synonyms: conjugation without nitrogen starvation; mating in the absence of nitrogen starvation; mating without nitrogen depletion; mating without nitrogen deprivation
Parent terms: is a abnormal mating
